Set: VENTRICULAR TACHYCARDIA
Species: Homo sapiens
Database: Enrichr library ClinVar 2025
Set type: genes associated with a disease
Resource: https://www.ncbi.nlm.nih.gov/clinvar/

Genes (11):
ANK2, CACNB2, DSPP, HCN4, KCNJ2, LAMA4, MYLK2, PKP2, SCN5A, TCAP, TTR
